nucleotide-excision repair factor 1 complex (GO:0000110)
Mus musculus, miEAA, GO Annotations indirect mature

microRNAs (15):
mmu-miR-3110-5p, mmu-miR-105, mmu-miR-302b-3p, mmu-miR-5125, mmu-miR-3474, mmu-miR-150-5p, mmu-miR-302a-3p, mmu-miR-302d-3p, mmu-miR-294-3p, mmu-miR-295-3p, mmu-miR-291a-3p, mmu-miR-1971, mmu-miR-3113-5p, mmu-miR-5127, mmu-miR-1981-5p
